GO term: 3',5'-cyclic-GMP phosphodiesterase activity
Species: Dictyostelium discoideum
Database: Gene Ontology annotations
Description: Catalysis of the reaction: 3',5'-cyclic GMP + H2O = GMP + H+.
Identifier: GO:0047555
Synonyms: 3',5' cyclic-GMP phosphodiesterase activity; cGMP phosphodiesterase activity; cGMP-specific phosphodiesterase activity; cyclic GMP phosphodiesterase activity; guanosine cyclic 3',5'-phosphate phosphodiesterase activity
Parent terms: is a 3',5'-cyclic-nucleotide phosphodiesterase activity
Aspect: molecular function
Evidence codes: IBA biological aspect of ancestor; IDA direct assay; IEA electronic annotation; IGI genetic interaction; IMP mutant phenotype

Genes annotated directly (7):
- pde3 (cGMP-specific phosphodiesterase): enables, IDA PMID:11171061; IEA; IBA
- pde4 (cAMP-specific phosphodiesterase): enables, IBA
- pde7 (cAMP phosphodiesterase): enables, IGI with pdsA PMID:17040207; IEA; IBA
- pdeD (beta-lactamase domain-containing protein): enables, IMP PMID:12198158; IMP PMID:12429831; IDA PMID:12429832; IEA
- pdeE (beta-lactamase domain-containing protein): enables, IGI with pdeD PMID:12198158; IDA PMID:12574165; IEA
- pdsA (cAMP phosphodiesterase): enables, IGI with pde7 PMID:17040207; IEA; IBA
- regA (cAMP phosphodiesterase): enables, IBA
